int6R
Caenorhabditis elegans, WormBase anatomy annotations

Intestinal cell

Identifier: WBbt:0004345
Parent terms: is a intestinal cell

Genes expressed here (12):
- R144.3 (C2H2-type domain-containing protein): WBPaper00040986
- odd-1 (Protein odd-skipped-related 1)
- elt-2 (Transcription factor elt-2): WBPaper00003129
- cpr-1 (Gut-specific cysteine proteinase): WBPaper00003232
- hcp-3 (Histone H3-like centromeric protein hcp-3): uncertain, WBPaper00005281
- rpl-5 (Large ribosomal subunit protein uL18): WBPaper00005281
- F53H8.3 (Major facilitator superfamily (MFS) profile domain-containing protein): WBPaper00005281
- cln-3.1 (Battenin): WBPaper00027030
- ges-1 (Gut esterase 1): WBPaper00040986
- sup-37 (C2H2-type domain-containing protein): WBPaper00040986
- nhr-79 (Nuclear hormone receptor family member nhr-79;Nuclear receptor domain-containing protein): WBPaper00005281
- srh-2 (G protein-coupled receptor;Serpentine Receptor, class H): WBPaper00002197
